# gastric epithelium cell line

Organism: Homo sapiens
Source: Harmonizome dataset TISSUES Text-mining Tissue Protein Expression Evidence Scores
Set type: tissue
Association: protein-tissue associations from automated text-mining of biomedical literature
Measurement: association by text-mining

Genes (120):
- RGMA (repulsive guidance molecule BMP co-receptor a)
- GKN2 (gastrokine 2)
- CCDC134 (coiled-coil domain containing 134)
- OR2D2 (olfactory receptor family 2 subfamily D member 2)
- CXCL8 (C-X-C motif chemokine ligand 8)
- RUNX3 (RUNX family transcription factor 3)
- TCEAL7 (transcription elongation factor A like 7)
- C20orf144 (chromosome 20 open reading frame 144)
- MIRLET7A3 (microRNA let-7a-3)
- HBEGF (heparin binding EGF like growth factor)
- RASAL1 (RAS protein activator like 1)
- OSR1 (odd-skipped related transcription factor 1)
- GSDMA (gasdermin A)
- GAST (gastrin)
- STX7 (syntaxin 7)
- PTGS2 (prostaglandin-endoperoxide synthase 2)
- FADD (Fas associated via death domain)
- GRHL2 (grainyhead like transcription factor 2)
- CCND1 (cyclin D1)
- CEBPZ (CCAAT enhancer binding protein zeta)
- IL12RB2 (interleukin 12 receptor subunit beta 2)
- MIR185 (microRNA 185)
- TJP1 (tight junction protein 1)
- KDM5A (lysine demethylase 5A)
- CTSE (cathepsin E)
- GKN1 (gastrokine 1)
- CDX2 (caudal type homeobox 2)
- MIR107 (microRNA 107)
- RCN1 (reticulocalbin 1)
- VRK1 (VRK serine/threonine kinase 1)
- PSMB1 (proteasome 20S subunit beta 1)
- MIF (macrophage migration inhibitory factor)
- OCLN (occludin)
- CASP3 (caspase 3)
- TCF4 (transcription factor 4)
- FPR3 (formyl peptide receptor 3)
- CD74 (CD74 molecule)
- MMP17 (matrix metallopeptidase 17)
- LMO1 (LIM domain only 1)
- EBI3 (Epstein-Barr virus induced 3)
- BIRC5 (baculoviral IAP repeat containing 5)
- CTSZ (cathepsin Z)
- CDK8 (cyclin dependent kinase 8)
- TFF2 (trefoil factor 2)
- FASLG (Fas ligand)
- IL27 (interleukin 27)
- TRIB3 (tribbles pseudokinase 3)
- MIRLET7B (microRNA let-7b)
- IL6ST (interleukin 6 cytokine family signal transducer)
- BAX (BCL2 associated X, apoptosis regulator)
- PTPRB (protein tyrosine phosphatase receptor type B)
- SMOX (spermine oxidase)
- TRPA1 (transient receptor potential cation channel subfamily A member 1)
- IL1B (interleukin 1 beta)
- ARID1A (AT-rich interaction domain 1A)
- IL27RA (interleukin 27 receptor subunit alpha)
- KCNA6 (potassium voltage-gated channel subfamily A member 6)
- CXCR1 (C-X-C motif chemokine receptor 1)
- ANXA5 (annexin A5)
- IL12RB1 (interleukin 12 receptor subunit beta 1)
- IRAK4 (interleukin 1 receptor associated kinase 4)
- CCKBR (cholecystokinin B receptor)
- CCL20 (C-C motif chemokine ligand 20)
- SSTR3 (somatostatin receptor 3)
- TRPV1 (transient receptor potential cation channel subfamily V member 1)
- JUNB (JunB proto-oncogene, AP-1 transcription factor subunit)
- IL33 (interleukin 33)
- AIFM1 (apoptosis inducing factor mitochondria associated 1)
- STX4 (syntaxin 4)
- BCL2 (BCL2 apoptosis regulator)
- TNF (tumor necrosis factor)
- AKT1 (AKT serine/threonine kinase 1)
- PTGER4 (prostaglandin E receptor 4)
- EREG (epiregulin)
- KRT18 (keratin 18)
- TREM1 (triggering receptor expressed on myeloid cells 1)
- TLR4 (toll like receptor 4)
- CXCR2 (C-X-C motif chemokine receptor 2)
- MCM2 (minichromosome maintenance complex component 2)
- CDKN2B (cyclin dependent kinase inhibitor 2B)
- PTPRZ1 (protein tyrosine phosphatase receptor type Z1)
- FRZB (frizzled related protein)
- NPR3 (natriuretic peptide receptor 3)
- NFKBIA (NFKB inhibitor alpha)
- HTRA1 (HtrA serine peptidase 1)
- IL32 (interleukin 32)
- SOX2 (SRY-box transcription factor 2)
- TJP2 (tight junction protein 2)
- SDC4 (syndecan 4)
- SRI (sorcin)
- MAP3K5 (mitogen-activated protein kinase kinase kinase 5)
- NOD1 (nucleotide binding oligomerization domain containing 1)
- MAP1LC3B (microtubule associated protein 1 light chain 3 beta)
- DUOX2 (dual oxidase 2)
- MMP7 (matrix metallopeptidase 7)
- DUOX1 (dual oxidase 1)
- CDH1 (cadherin 1)
- TP53 (tumor protein p53)
- PITX1 (paired like homeodomain 1)
- PROCR (protein C receptor)
- TLR2 (toll like receptor 2)
- CTSS (cathepsin S)
- MMP2 (matrix metallopeptidase 2)
- SLC4A4 (solute carrier family 4 member 4)
- IRAK1 (interleukin 1 receptor associated kinase 1)
- YBX1 (Y-box binding protein 1)
- CLDN3 (claudin 3)
- EGR1 (early growth response 1)
- TNFRSF10B (TNF receptor superfamily member 10b)
- CASP8 (caspase 8)
- KCNJ10 (potassium inwardly rectifying channel subfamily J member 10)
- MCM7 (minichromosome maintenance complex component 7)
- TRPM8 (transient receptor potential cation channel subfamily M member 8)
- CDC42 (cell division cycle 42)
- EGFR (epidermal growth factor receptor)
- FPR2 (formyl peptide receptor 2)
- KCNA1 (potassium voltage-gated channel subfamily A member 1)
- MMP9 (matrix metallopeptidase 9)
- NPPB (natriuretic peptide B)
- EIF2AK3 (eukaryotic translation initiation factor 2 alpha kinase 3)
